GO term: post-embryonic development
Species: Xenopus tropicalis
Database: Gene Ontology annotations
Description: The process whose specific outcome is the progression of the organism over time, from the completion of embryonic development to the mature structure. See embryonic development.
Identifier: GO:0009791
Parent terms: is a multicellular organismal process; part of multicellular organism development
Child terms with annotated genes: larval development (1); post-embryonic animal morphogenesis (1)
Aspect: biological process
Evidence codes: IBA biological aspect of ancestor; IEA electronic annotation

Genes annotated directly (2):
- c7h12orf57 (chromosome 7 C12orf57 homolog): involved in, IBA
- pak1 (p21 protein (Cdc42/Rac)-activated kinase 1): acts upstream of or within, IEA

Further genes annotated to more specific terms (2):
celsr2 itgb1
